Organism: Homo sapiens
Source: Enrichr library Rummagene signatures
Set type: gene sets mined from supplementary tables of open-access papers
Resource: https://rummagene.com/

Labelled down (25):
ALDOA ALDOB ALDOC DERA FBP1 FBP2 G6PD GPI H6PD PFKL PFKM PFKP PGD PGLS PGM1 PGM2 PRPS1 PRPS1L1 PRPS2 RBKS RPIA TALDO1 TKT TKTL1 TKTL2

Gene list: PMC4496176-oncotarget-06-8687-s002.xls-breast down-regulated-Unnamed 3
Study: PMC4496176
